Organism: Homo sapiens
Source: Harmonizome dataset ENCODE Transcription Factor Binding Site Profiles (part 2 of 3)
Set type: transcription factor binding site profile
Association: gene-transcription factor binding site profile associations by binding of transcription factor near transcription start site of gene in cell line
Measurement: transcription factor DNA-binding by ChIP-seq

Genes, continued:
HIRA, HIRIP3, HIVEP2, HLA-E, HLA-L, HMBOX1, HMG20A, HMG20B, HMGB2, HMGCL, HMGCR, HMGCS1, HMGN1, HMGN4, HMGN5, HMGXB3, HMOX2, HNMT, HNRNPA0, HNRNPA1L2, HNRNPA2B1, HNRNPA3, HNRNPAB, HNRNPC, HNRNPD,
HNRNPF, HNRNPH2, HNRNPL, HNRNPLL, HNRNPR, HNRNPUL1, HNRNPUL2, HNRNPUL2-BSCL2, HOMER1, HOTAIRM1, HOXA1, HOXA4, HOXB7, HOXC10, HOXC11, HOXC4, HOXC5, HOXC6, HPD, HPF1, HPS1, HPS3, HPS4, HPS5, HPS6,
HPSE, HRAS, HROB, HS1BP3, HS6ST2, HSBP1, HSBP1L1, HSCB, HSD11B1L, HSD17B11, HSD17B12, HSD3B7, HSF1, HSP90AA1, HSP90AB1, HSP90B1, HSPA13, HSPA14, HSPA2, HSPA4, HSPA8, HSPA9, HSPB1, HSPB6, HSPBAP1,
HSPBP1, HSPD1, HSPE1, HSPE1-MOB4, HSPH1, HTATIP2, HTRA2, HUS1, HYCC2, HYOU1, HYPK, IARS1, IBA57, IBTK, ICAM1, ICE1, ICE2, ICMT, ID2, ID3, IDE, IDH3A, IDH3B, IDH3G, IDI1,
IDNK, IDUA, IER2, IER3, IER5, IFI27L1, IFI35, IFNAR1, IFNB1, IFT140, IFT20, IFT22, IFT25, IFT38, IFT43, IFT46, IFT56, IFT70A, IFT70B, IFT74, IFTAP, IGBP1, IGFLR1, IGSF9, IK,
IKBKB, IKBKE, IKBKG, IKZF2, IKZF5, IL10RB, IL11RA, IL13RA1, IL17RA, IL17RC, IL17RE, IL18, ILDR1, ILF3, ILK, ILRUN, IMMT, IMP3, IMP4, IMPA1, IMPACT, INAFM1, INCENP, INF2, ING1,
ING2, ING3, ING4, INIP, INKA2, INO80, INO80B, INO80B-WBP1, INO80C, INO80D, INO80E, INPP5B, INPP5F, INPP5K, INPPL1, INSIG1, INSIG2, INTS1, INTS10, INTS12, INTS13, INTS14, INTS2, INTS3, INTS4,
INTS5, INTS7, INTS8, INTS9, INVS, IP6K2, IPMK, IPO13, IPO4, IPO7, IPO8, IPPK, IQCB1, IQCH, IQCK, IQGAP1, IQGAP3, IQUB, IRAK1, IRAK4, IREB2, IRF2, IRF2BP1, IRF2BP2, IRF2BPL,
IRF3, IRF5, IRF7, IRF9, IRGQ, IRS1, IRX2, IRX2-DT, IRX5, ISCA2, ISCU, ISG20, ISG20L2, ISL2, ISOC2, IST1, ISY1, ISY1-RAB43, ITCH, ITFG1, ITFG2, ITGA3, ITGAV, ITGB1, ITGB1BP1,
ITGB2, ITGB3BP, ITGB6, ITGB8, ITPA, ITPKC, ITPR1, ITSN1, IVNS1ABP, IWS1, JADE1, JADE2, JAGN1, JAK2, JARID2, JDP2, JHY, JKAMP, JMJD4, JMJD6, JMJD8, JOSD2, JPT1, JPX, JRK,
JRKL, JTB, JUN, JUNB, KAAG1, KANSL1L, KANSL3, KARS1, KAT2B, KAT5, KAT6A, KAT6B, KAT7, KATNA1, KATNB1, KATNIP, KAZALD1, KBTBD2, KBTBD4, KBTBD6, KBTBD7, KBTBD8, KCNAB2, KCNG3, KCNH8,
KCNS3, KCTD10, KCTD11, KCTD13, KCTD16, KCTD18, KCTD2, KCTD20, KCTD21, KCTD5, KCTD9, KDF1, KDM1A, KDM1B, KDM3A, KDM3B, KDM4A, KDM4C, KDM4D, KDM5A, KDM5C, KDM6A, KDSR, KEAP1, KGD4,
KHDC1, KHDC4, KHDRBS1, KHSRP, KIAA0040, KIAA0319L, KIAA0586, KIAA0753, KIAA0825, KIAA1143, KIAA1586, KIAA2013, KICS2, KIF11, KIF14, KIF15, KIF16B, KIF18B, KIF20B, KIF22, KIF23, KIF24, KIF27, KIF2A, KIF2C,
KIF3B, KIF4A, KIF5B, KIF5C, KIF6, KIF9, KIFAP3, KIFBP, KIN, KLF1, KLF10, KLF16, KLHDC10, KLHDC2, KLHDC3, KLHDC4, KLHL12, KLHL18, KLHL2, KLHL20, KLHL27, KLHL28, KLHL32, KLHL9, KLLN,
KMO, KMT2D, KMT2E, KMT5A, KNOP1, KNTC1, KPNA4, KPNB1, KPTN, KRABD4, KRABD5, KRCC1, KRI1, KRIT1, KRR1, KRT10-AS1, KRT18, KRT19, KRT8, KRTAP3-1, KRTCAP2, KRTCAP3, KTI12, KXD1, KYAT1,
KYAT3, L2HGDH, L3HYPDH, L3MBTL2, LACC1, LACTB, LACTB2, LAD1, LAMA5, LAMC2, LAMP1, LAMP2, LAMTOR1, LAMTOR2, LAMTOR3, LAMTOR4, LAMTOR5, LANCL1, LANCL2, LAP3, LAPTM4A, LARP4, LARP7, LARS1, LARS2,
LAS1L, LATS1, LCMT1, LCMT2, LCORL, LDAF1, LDAH, LDHA, LEKR1, LEMD2, LEMD3, LENG1, LENG8, LENG9, LEO1, LEPR, LEPROT, LEPROTL1, LETM1, LETM2, LETMD1, LGALS1, LGALS8-AS1, LHPP, LHX4,
LIAT1, LIG1, LIG4, LIMK2, LIMS1, LIN37, LIN52, LIN54, LIN7C, LINC00111, LINC00235, LINC00265, LINC00313, LINC00324, LINC00339, LINC00467, LINC00469, LINC00526, LINC00652, LINC01465, LINC01547, LINC01555, LINC01559, LINC01621, LINC01816,
LINC02870, LINC02897, LINS1, LIPA, LIPT1, LLGL2, LLPH, LMAN2, LMBR1L, LMBRD1, LMBRD2, LMF2, LMNB1, LMNB2, LMNTD2, LMTK2, LMTK3, LMX1B, LNP1, LNPEP, LNX1, LNX2, LOC100128398, LOC100129917, LOC100130950,
LOC100130987, LOC100131564, LOC100131655, LOC100131691, LOC100132356, LOC100133091, LOC100133315, LOC100134368, LOC100268168, LOC100270746, LOC100270804, LOC100272217, LOC100287015, LOC100287944, LOC100288181, LOC100288748, LOC100288842, LOC100288846, LOC100289361, LOC100289495, LOC100289511, LOC100289561, LOC100294362, LOC100379224, LOC100505549,
LOC100506083, LOC100506207, LOC100506469, LOC100506713, LOC100506804, LOC100506844, LOC100507217, LOC100507250, LOC100507373, LOC100507462, LOC100507501, LOC100507557, LOC100507564, LOC100507634, LOC100630923, LOC143666, LOC145783, LOC148413, LOC148709, LOC150776, LOC153684, LOC256880, LOC283922, LOC284080, LOC284632,
LOC284648, LOC339803, LOC339807, LOC339874, LOC374443, LOC389247, LOC391322, LOC440600, LOC441666, LOC554206, LOC642236, LOC642852, LOC644656, LOC644961, LOC645513, LOC646626, LOC647323, LOC648987, LOC652276, LOC728323, LOC728613, LOC728739, LOC81691, LOH12CR2, LONP1,
LONP2, LPCAT3, LPCAT4, LPIN3, LPP, LPP-AS2, LPXN, LRATD2, LRCH4, LRFN4, LRIF1, LRP10, LRPPRC, LRR1, LRRC1, LRRC23, LRRC28, LRRC40, LRRC41, LRRC42, LRRC45, LRRC46, LRRC47, LRRC49, LRRC56,
LRRC57, LRRC59, LRRC8A, LRRCC1, LRRFIP2, LRRIQ3, LRSAM1, LRTOMT, LRWD1, LSG1, LSM1, LSM14B, LSM3, LSM4, LSM5, LSR, LTA4H, LTAP1, LTBR, LTN1, LTO1, LTV1, LUC7L, LUC7L2, LURAP1L,
LUZP6, LXN, LYAR, LYN, LYPD6, LYPLA2, LYRM1, LYRM2, LYRM7, LYSMD1, LYSMD2, LYSMD3, LYSMD4, LZIC, LZTFL1, LZTR1, LZTS2, M6PR, MACC1, MACROD1, MAD2L1, MAD2L1BP, MADD, MAEA, MAF1,
MAFK, MAGED1, MAGEH1, MAGOH, MAGOHB, MAIP1, MAK16, MALAT1, MALSU1, MAML1, MAMSTR, MAN1A2, MAN2B2, MAN2C1, MANBAL, MAP10, MAP1LC3B, MAP2K1, MAP2K3, MAP2K5, MAP3K11, MAP3K12, MAP3K13, MAP3K3, MAP3K5,
MAP3K6, MAP3K7, MAP3K8, MAP3K9, MAP4K1, MAP7, MAP9, MAPDA, MAPK14, MAPK1IP1L, MAPK6, MAPK7, MAPK8IP3, MAPKAP1, MAPKAPK3, MAPKAPK5, MAPKAPK5-AS1, MAPKBP1, MARCHF3, MARCHF5, MARCHF6, MARCHF7, MARF1, MARK2, MARK3,
MARS1, MARVELD2, MASTL, MATCAP2, MAU2, MAVS, MAX, MAZ, MBD1, MBD2, MBD5, MBLAC2, MBNL1, MBNL3, MBOAT1, MBOAT7, MBTD1, MBTPS1, MBTPS2, MC1R, MCAT, MCCC1, MCEE, MCL1, MCM10,
MCM3, MCM3AP, MCM4, MCM5, MCM6, MCM7, MCM8, MCOLN1, MCPH1, MCRS1, MCTS1, MCTS2, MDC1, MDH1, MDH2, MDM2, MDM4, MDN1, MDP1, ME2, MEA1, MEAK7, MED1, MED10, MED11,
MED14, MED15, MED17, MED18, MED19, MED20, MED22, MED23, MED25, MED26, MED28, MED29, MED30, MED31, MED4, MED6, MED7, MED8, MEF2A, MEGF8, MEIG1, MEIS1, MEIS2, MELTF, MEMO1,
MEN1, MEPCE, MEST, METAP2, METTL13, METTL14, METTL17, METTL18, METTL23, METTL25, METTL25B, METTL26, METTL2A, METTL3, METTL4, METTL6, METTL8, METTL9, MEX3A, MEX3C, MFAP1, MFAP3, MFAP3L, MFN1, MFN2,
MFSD1, MFSD11, MFSD6, MFSD8, MGA, MGAT1, MGAT2, MGC72080, MGME1, MGRN1, MGST2, MGST3, MIA2, MICALL2, MICOS10, MICOS10-NBL1, MICOS13, MICU2, MIEF1, MIEN1, MIER1, MIF, MIGA1, MIGA2, MIIP,
MIMS1, MINDY1, MINDY2, MINDY3, MINDY4, MINPP1, MIPEP, MIR1181, MIR1224, MIR1281, MIR1282, MIR141, MIR149, MIR153-1, MIR1538, MIR1539, MIR191, MIR1915, MIR1915HG, MIR200C, MIR2277, MIR2861, MIR3124, MIR3143, MIR3153,
MIR3175, MIR3180-5, MIR3190, MIR3191, MIR3193, MIR3197, MIR320A, MIR3610, MIR3651, MIR3652, MIR3655, MIR3656, MIR365A, MIR3678, MIR378D2, MIR3913-1, MIR3913-2, MIR3928, MIR3960, MIR425, MIR4258, MIR4279, MIR4426, MIR4429, MIR4434,
MIR4449, MIR4453, MIR4453HG, MIR4479, MIR4482, MIR4492, MIR4515, MIR4519, MIR4520-1, MIR4520-2, MIR4530, MIR4536-1, MIR4638, MIR4651, MIR4664, MIR4665, MIR4678, MIR4707, MIR4716, MIR4727, MIR4734, MIR4736, MIR4738, MIR4754, MIR4757,
MIR4781, MIR4784, MIR4785, MIR4792, MIR4795, MIR484, MIR554, MIR611, MIR636, MIR638, MIR659, MIR661, MIR718, MIR933, MIR99B, MIRLET7I, MIS12, MIS18BP1, MISP, MITD1, MKKS, MKLN1, MKNK1, MKRN1, MKS1,
MLEC, MLF2, MLH1, MLLT11, MLLT6, MLST8, MLX, MLYCD, MMAA, MMACHC, MMADHC, MMGT1, MMP15, MMS22L, MMUT, MNMIP1, MNS1, MNT, MOB1A, MOB1B, MOB2, MOB4, MOCS3, MOGS, MON1B,
MON2, MORC2, MORC3, MORF4L2, MORN1, MORN2, MOSPD2, MOSPD3, MPC2, MPDU1, MPG, MPHOSPH10, MPHOSPH8, MPLKIP, MPPE1, MPV17L2, MPZL3, MR1, MRE11, MRFAP1, MRFAP1L1, MRM1, MRM2, MROH6, MROH8,
MRPL1, MRPL10, MRPL12, MRPL13, MRPL16, MRPL17, MRPL18, MRPL20, MRPL22, MRPL23, MRPL24, MRPL27, MRPL28, MRPL3, MRPL30, MRPL32, MRPL33, MRPL34, MRPL35, MRPL38, MRPL39, MRPL4, MRPL40, MRPL41, MRPL42,
MRPL43, MRPL44, MRPL46, MRPL47, MRPL48, MRPL49, MRPL50, MRPL51, MRPL52, MRPL53, MRPL54, MRPL57, MRPL58, MRPL9, MRPS10, MRPS11, MRPS12, MRPS14, MRPS16, MRPS18A, MRPS18C, MRPS2, MRPS21, MRPS22, MRPS23,
MRPS25, MRPS26, MRPS28, MRPS30, MRPS31, MRPS33, MRPS34, MRPS7, MRRF, MRTFA, MRTO4, MSANTD4, MSH2, MSH3, MSL2, MSRA, MSRB1, MST1, MSTO1, MSTO2P, MSX2, MT1F, MTA2, MTBP, MTCH1,
MTCH2, MTCP1, MTDH, MTERF1, MTERF4, MTF1, MTF2, MTFP1, MTFR1L, MTFR2, MTG1, MTG2, MTHFD1, MTHFD2L, MTHFR, MTHFSD, MTIF2, MTIF3, MTM1, MTMR1, MTMR14, MTMR2, MTMR4, MTMR6, MTMR9,
MTNAP1, MTOR, MTPN, MTR, MTREX, MTRF1, MTRF1L, MTRR, MTTP, MTX2, MTX3, MUL1, MUS81, MUTYH, MVB12A, MVD, MXD1, MYBBP1A, MYBL1, MYCBP, MYCBP2, MYD88, MYG1, MYH7B, MYH9,
MYL12A, MYL12B, MYL6B, MYLIP, MYLK-AS1, MYO19, MYO5C, MYO6, MYO9B, MYORG, MYPOP, MZB1, MZF1, MZT1, MZT2A, MZT2B, N4BP2L2, NAA20, NAA30, NAA35, NAA38, NAA40, NAA60, NAALADL2, NABP2,
NACA, NACC1, NADSYN1, NAGK, NAGLU, NAGPA, NAIF1, NAMPT, NAPA, NAPEPLD, NAPG, NARF, NARS1, NASP, NAT10, NAT9, NAXD, NAXE, NBAS, NBEAL1, NBN, NBR1, NBR2, NCAPD2, NCAPD3,
NCAPG, NCAPG2, NCAPH2, NCBP1, NCBP2, NCDN, NCEH1, NCK1, NCKAP5L, NCLN, NCOA2, NCOA3, NCOA4, NCOR1, NCSTN, NDC1, NDC80, NDE1, NDFIP2, NDOR1, NDRG1, NDUFA1, NDUFA11, NDUFA13, NDUFA2,
NDUFA3, NDUFA9, NDUFAF1, NDUFAF3, NDUFAF5, NDUFAF7, NDUFAF8, NDUFB11, NDUFB2, NDUFB3, NDUFB5, NDUFB6, NDUFB7, NDUFB9, NDUFC2, NDUFC2-KCTD14, NDUFS1, NDUFS3, NDUFS4, NDUFS5, NDUFS7, NDUFV1, NECAP2, NECTIN2, NEDD1,
NEDD4, NEDD8, NEDD8-MDP1, NEK11, NEK8, NELFCD, NEMF, NEMP1, NEU1, NEU3, NFAT5, NFATC2IP, NFATC4, NFE2L1, NFE2L2, NFIA, NFKB1, NFKB2, NFKBIB, NFKBID, NFKBIE, NFKBIL1, NFS1, NFX1, NFXL1,
NFYA, NFYC, NGDN, NGRN, NHLRC2, NHLRC3, NHP2, NICN1, NIF3L1, NIFK, NIP7, NIPA2, NIPAL2, NIPAL3, NIPBL, NIPSNAP3A, NIT1, NKAP, NKAPD1, NKAPP1, NKIRAS1, NKIRAS2, NKTR, NLK, NMB,
NMD3, NME1, NME1-NME2, NME2, NME3, NME6, NME7, NMI, NMNAT1, NMRAL1, NMRK1, NMT1, NNT, NOA1, NOB1, NOC3L, NOC4L, NOD1, NOL10, NOL11, NOL12, NOL6, NOL7, NOL8, NOL9,
NOLC1, NOP10, NOP14, NOP14-AS1, NOP16, NOP2, NOP53, NOP58, NOP9, NOPCHAP1, NOSIP, NOXA1, NPAT, NPC1, NPC2, NPHP4, NPL, NPM3, NPRL2, NPRL3, NQO1, NR1D1, NR1H2, NR1H3, NR2C2,
NR2C2AP, NR2F2, NR3C2, NR4A2, NR6A1, NRAD1, NRAS, NRBF2, NRDC, NRDE2, NSA2, NSD3, NSDHL, NSMAF, NSMCE1, NSMCE2, NSUN2, NSUN3, NSUN4, NSUN5, NSUN6, NT5C, NT5C2, NT5DC2, NTAN1,
NTAQ1, NTHL1, NTPCR, NUBP1, NUBP2, NUBPL, NUCB1, NUCKS1, NUCLEOLIN, NUDC, NUDCD1, NUDCD3, NUDT1, NUDT12, NUDT13, NUDT15, NUDT16, NUDT16L2P, NUDT18, NUDT2, NUDT21, NUDT22, NUDT5, NUDT6, NUDT7,
NUDT8, NUDT9, NUF2, NUFIP1, NUFIP2, NUMA1, NUMB, NUP107, NUP133, NUP153, NUP155, NUP160, NUP214, NUP35, NUP37, NUP42, NUP50, NUP54, NUP58, NUP85, NUP88, NUP98, NUS1, NUTF2, NVL,
NXNL2, NXT1, NXT2, OARD1, OAS1, OAS3, OAZ3, OBI1, OCEL1, ODAD1, ODAD3, ODAD4, ODF2, ODR4, OFD1, OGA, OGFOD1, OGFOD2, OGG1, OGT, OLMALINC, OMA1, OPA1, OPA3, OPHN1,
ORAI3, ORC1, ORC2, ORC3, ORC4, ORC5, ORMDL1, ORMDL2, ORMDL3, OS9, OSBP, OSBPL10, OSBPL11, OSBPL2, OSBPL7, OSBPL8, OSCAR, OSGEPL1, OSGIN2, OSMR, OSTC, OSTF1, OSTM1, OTOR, OTUB1,
OTUD5, OTUD6B, OTUD7B, OTULIN, OVCA2, OVOL2, OXA1L, OXLD1, OXNAD1, OXR1, OXSR1, P3H1, P4HA1, P4HB, PA2G4, PAAF1, PABIR2, PABPC1, PABPC1L, PABPN1, PACRG, PACRGL, PACS1, PAF1, PAFAH1B2,
PAFAH1B3, PAFAH2, PAGR1, PAH, PAIP2, PAK1IP1, PAK2, PAK4, PALB2, PAM16, PAN2, PAN3, PAN3-AS1, PANK2, PANK3, PANX1, PAPOLA, PARD6A, PARK7, PARL, PARN, PARP11, PARP14, PARP2, PARP3,
PARP4, PARP6, PARP8, PARP9, PARPBP, PARS2, PASK, PATJ, PATL1, PAXBP1, PAXBP1-AS1, PAXIP1, PAXX, PBRM1, PBX3, PBXIP1, PC, PCBP1, PCBP1-AS1, PCBP2, PCCA, PCDH12, PCDH9, PCDHA13, PCDHA8,
PCDHB16, PCDHB2, PCDHGB1, PCED1A, PCF11, PCGF1, PCID2, PCK2, PCLO, PCM1, PCNP, PCNX3, PCOTH, PCTP, PCYT1A, PDAP1, PDCD10, PDCD11, PDCD2, PDCD6, PDCD6IP, PDCD7, PDCL, PDCL3, PDE12,
PDE6D, PDE8A, PDF, PDHX, PDIA4, PDIA5, PDIA6, PDLIM5, PDP1, PDP2, PDPK1, PDRG1, PDSS1, PDSS2, PDZD11, PDZD7, PEAK1, PEF1, PEMT, PER1, PET100, PET117, PEX1, PEX10, PEX11A,
PEX11B, PEX12, PEX13, PEX14, PEX16, PEX19, PEX2, PEX26, PEX3, PEX39, PEX6, PEX7, PFDN2, PFDN5, PFKFB2, PFKL, PFKM, PFKP, PFN1, PFN4, PGAM5, PGAP1, PGAP2, PGAP3, PGAP6,
PGBD4, PGD, PGGT1B, PGK1, PGLS, PGM2, PGM2L1, PGM3, PGP, PGRMC2, PGS1, PHACTR4, PHB1, PHB2, PHC3, PHF1, PHF11, PHF12, PHF13, PHF14, PHF23, PHF5A, PHF6, PHF7, PHF8,
PHKA2, PHKB, PHKG2, PHLDA1, PHLDB3, PHPT1, PHRF1, PHTF1, PHTF2, PHYKPL, PI4K2B, PI4KA, PI4KB, PIBF1, PICALM, PICK1, PIERCE1, PIGA, PIGB, PIGC, PIGF, PIGG, PIGH, PIGL, PIGM,
PIGN, PIGO, PIGS, PIGT, PIGU, PIGW, PIGY, PIH1D1, PIH1D2, PIK3C3, PIK3CA, PIK3R1, PIK3R2, PIK3R4, PIKFYVE, PILRB, PIM2, PIM3, PIMREG, PIN1, PIN4, PIP4K2B, PIP4K2C, PIP4P1, PISD,
PITPNM1, PIWIL3, PJA2, PKD1, PKD2, PKIB, PKM, PKMYT1, PKN2, PKNOX1, PKP2, PLA2G15, PLA2G4B, PLA2G4F, PLA2G6, PLAA, PLAG1, PLBD2, PLD1, PLEKHA1, PLEKHA3, PLEKHA8, PLEKHA8P1, PLEKHB2, PLEKHG2,
PLEKHG3, PLEKHJ1, PLEKHM1P1, PLEKHM3, PLGRKT, PLK1, PLK4, PLOD3, PLPBP, PLPP3, PLPP6, PLRG1, PLS1, PLSCR1, PLXDC2, PLXNB1, PLXNB2, PMEPA1, PMF1, PMF1-BGLAP, PML, PMM1, PMM2, PMPCA, PMPCB,
PMS1, PMS2, PMS2P1, PMS2P3, PMS2P4, PMVK, PNISR, PNKD, PNKP, PNN, PNO1, PNPLA2, PNPLA4, PNPLA6, PNPLA7, PNPO, PNPT1, PNRC1, PNRC2, POC1A, POC1B, POC1B-GALNT4, POC5, PODNL1, POFUT2,
POFUT3, POFUT4, POGK, POGLUT1, POGLUT2, POGZ, POLA1, POLD3, POLD4, POLDIP2, POLDIP3, POLE3, POLE4, POLG, POLG2, POLH, POLI, POLK, POLM, POLQ, POLR1A, POLR1B, POLR1C, POLR1D, POLR1E,
POLR1F, POLR1G, POLR2A, POLR2B, POLR2C, POLR2F, POLR2G, POLR2H, POLR2I, POLR2J4, POLR2K, POLR2M, POLR3A, POLR3B, POLR3C, POLR3D, POLR3E, POLR3F, POLR3G, POLR3GL, POLR3H, POLRMT, POM121, POM121C, POM121L2,
POMP, POMT2, POP1, POP4, POP5, POP7, POR, POT1, POU2F1, PP14571, PPAN, PPAN-P2RY11, PPARD, PPCDC, PPCS, PPFIA3, PPFIBP1, PPHLN1, PPIB, PPIC, PPID, PPIE, PPIG, PPIH, PPIL1,
PPIL2, PPIL3, PPIL4, PPIL6, PPL, PPM1B, PPM1G, PPM1L, PPME1, PPP1CC, PPP1R12A, PPP1R12B, PPP1R12C, PPP1R13L, PPP1R15B, PPP1R21, PPP1R35, PPP1R37, PPP1R3D, PPP1R3E, PPP1R7, PPP1R8, PPP1R9B, PPP2R1A, PPP2R3C,
PPP2R5A, PPP2R5B, PPP2R5E, PPP3CB, PPP3CC, PPP3R1, PPP4C, PPP4R3A, PPP4R3B, PPP6C, PPP6R1, PPP6R3, PPRC1, PPWD1, PQBP1, PRADC1, PRAF2, PRC1, PRCC, PRCP, PRDM4, PRDX3, PRDX5, PREB, PRELID3B,
PREPL, PRICKLE3, PRIM2, PRKAB1, PRKAB2, PRKAG1, PRKAR1A, PRKAR1B, PRKCE, PRKCH, PRKCI, PRKCSH, PRKDC, PRKN, PRKRIP1, PRMT1, PRMT2, PRMT2IP, PRMT3, PRMT6, PRMT7, PRMT9, PROCR, PRORP, PRORSD1P,
PROSER1, PROSER3, PRP4K, PRPF18, PRPF19, PRPF3, PRPF31, PRPF38A, PRPF38B, PRPF4, PRPF40A, PRPF6, PRPF8, PRPSAP1, PRR11, PRR13, PRR14, PRR14L, PRR15, PRR15L, PRR19, PRRC2C, PRRG2, PRSS22, PRSS27,
PRUNE1, PRXL2A, PSCA, PSEN1, PSENEN, PSMA2, PSMA3, PSMA3-AS1, PSMA4, PSMA5, PSMA6, PSMB1, PSMB10, PSMB3, PSMB4, PSMB5, PSMB7, PSMC1, PSMC2, PSMC3, PSMC3IP, PSMC4, PSMC5, PSMC6, PSMD10,
PSMD12, PSMD13, PSMD14, PSMD2, PSMD3, PSMD4, PSMD5, PSMD6, PSMD7, PSMD8, PSMD9, PSME1, PSME2, PSME3, PSME3IP1, PSMF1, PSMG3, PSMG4, PSPH, PSRC1, PTBP1, PTBP3, PTCD1, PTCD3, PTEN,
PTER, PTGES2, PTGR2, PTK2B, PTK6, PTMA, PTP4A1, PTPN1, PTPN11, PTPN12, PTPN2, PTPN23, PTPN4, PTPN6, PTPRE, PTRH1, PTRH2, PTRHD1, PTS, PTTG1IP, PUF60, PUM3, PURB, PUS1, PUS10,
PUS3, PUS7L, PUSL1, PWP1, PWP2, PWWP2A, PXT1, PYCARD, PYCR2, PYGB, PYGO2, PYM1, PYROXD1, PYROXD2, QARS, QNG1, QPCTL, QRICH1, QSOX1, QTRT2, R3HCC1L, R3HDM1, RAB11A, RAB11B, RAB11FIP2,
RAB13, RAB14, RAB17, RAB18, RAB19, RAB1A, RAB1B, RAB25, RAB26, RAB27B, RAB2A, RAB2B, RAB30, RAB33B, RAB34, RAB3C, RAB3GAP1, RAB3GAP2, RAB40C, RAB43, RAB4B, RAB4B-EGLN2, RAB5A, RAB5B, RAB5C,
RAB5IF, RAB6A, RAB7A, RAB8A, RAB8B, RABAC1, RABEP2, RABEPK, RABGAP1, RABGAP1L, RABGEF1, RABGGTA, RABGGTB, RABIF, RABL2A, RABL2B, RABL3, RABL6, RAC1, RACGAP1, RACK1, RAD1, RAD17, RAD18, RAD21,
RAD21-AS1, RAD23A, RAD23B, RAD50, RAD51, RAD51AP1, RAD51B, RAD51D, RAD51L3-RFFL, RAD52, RAD54L, RAD9A, RAD9B, RAE1, RAF1, RALA, RALB, RALBP1, RALGAPA2, RALGAPB, RALY, RAMAC, RANBP1, RANBP10, RANBP6,
RANGAP1, RAP2A, RAP2B, RAP2C, RAPGEF6, RARS1, RARS2, RASA1, RASAL1, RASEF, RASSF3, RASSF4, RASSF7, RB1CC1, RBAK, RBAK-RBAKDN, RBBP4, RBBP5, RBBP6, RBBP8NL, RBBP9, RBCK1, RBIS, RBL1, RBL2,
RBM10, RBM12, RBM12B, RBM12B-AS1, RBM15, RBM18, RBM19, RBM22, RBM23, RBM25, RBM26, RBM26-AS1, RBM27, RBM28, RBM3, RBM33, RBM34, RBM39, RBM4, RBM41, RBM42, RBM45, RBM47, RBM48, RBM4B,
RBM6, RBM7, RBM8A, RBMX, RBMX2, RBMXL1, RBPJ, RBSN, RC3H2, RCAN1, RCBTB1, RCC1, RCC2, RCCD1, RCE1, RCHY1, RDH10, RDH13, RDH14, RECQL, RECQL5, RELA, RELCH, RELL1, REPS1,
RER1, RESF1, RETREG2, RETSAT, REXO2, REXO4, RFC1, RFC2, RFC3, RFC4, RFC5, RFESD, RFK, RFPL3, RFT1, RFWD3, RFX1, RFX3, RFX5, RFXANK, RGL1, RGL2, RGP1, RGS5, RGS9BP,
RHBDD1, RHBDD2, RHBDD3, RHBDF1, RHEB, RHOA, RHOQ, RHOT2, RHOV, RIBC1, RIC8A, RIC8B, RICTOR, RIDA, RIF1, RIMOC1, RIN1, RINT1, RIOK1, RIOK3, RIOX1, RIPK2, RIT1, RITA1, RLF,
RLIG1, RLIM, RMC1, RMDN1, RMND1, RMND5B, RMP64, RMRP, RNASE4, RNASEH1, RNASEH2B, RNASEH2C, RNASEK, RNASEK-C17orf49, RNASEL, RNASET2, RND2, RNF10, RNF113A, RNF115, RNF121, RNF123, RNF13, RNF139, RNF144B

Gene set: ELF1_MCF-7_hg19_2
